# THAP11 (THAP domain containing 11)

Organism: Homo sapiens
Source: ChEA3 tissue library, circulatory
Content: genes co-expressed with the factor in samples of this tissue

Co-expressed genes (300):
KEAP1, STK11, RBM10, FBXW5, STRIP1, EHMT2, TUBGCP2, PEX10, TAF6L, ZBTB17, MAF1, SNAP47, ZNF74, HTRA2, RETREG2, RPS5, VPS51, EDC4, E4F1, AIP, LRRC45, VPS16, COG4, CTDP1, NTHL1,
FLII, TNIP2, SMARCD2, GSDMD, PPP4C, ADCK2, UNC45A, MBD3, WDR13, PPP1R26, TRIM28, LLGL1, DUS3L, LRRC14, R3HCC1, NPM3, PFKL, POLD1, GALK1, POLG, NELFB, RPUSD2, RITA1, NR2F6, TARBP2,
NPRL2, ZNF282, POLRMT, NAPRT, ECSIT, USP19, ZNF79, SLC66A2, ACTR1B, TMEM250, FBXL14, FZR1, DHX38, DDX23, ARMC6, STOML2, CENPB, ZBED1, PAOX, FDXR, AARS2, TCF25, CEP131, NUBP2, PSMD4,
ACTG1, NME3, DHX30, CAPN10, TMEM121, POR, VPS18, GUCD1, CSNK1G2, GTF3C1, RACK1, UBL4A, MACROD1, CLPB, ENKD1, SENP3, SPR, RABEP2, CORO1B, ENDOG, SCRN2, PHB2, BTBD6, TFIP11, THEM6,
AXIN1, TPGS1, PUF60, PLCB3, KLHDC3, ZNF324B, EIF3G, ZNF775, GPS1, ZNF205, KBTBD4, C8orf82, KIAA2013, DYNC2I2, MUTYH, NMRAL1, HACL2, PRMT7, CDC34, GALE, LZTR1, RCC1L, SHPK, CXXC1, USF1,
PRPF6, MTG1, OGFOD2, BRPF1, DHRS13, SCRIB, STK25, PRMT1, BRAT1, IFT140, EDEM2, TYK2, UQCRC1, TIGD5, DHX16, TRABD, RPL18, ANKRD54, UBAC1, TSSC4, FCSK, SDHA, MRPS34, MIIP, PIH1D1,
FASTKD4, CABIN1, FPGS, TRMT2A, WRAP73, SSNA1, NDUFV1, NT5C3B, WRNIP1, SPATA2L, SLC39A1, STX10, ELMO3, ARMC5, UCKL1, PHF5A, NLE1, WDR18, MUS81, ELAC2, DNAJC5, RTEL1, EGLN2, TMED1, COQ9,
SMPD2, ANTKMT, ABHD16A, RAC3, SLC37A4, SELENOO, SMG5, OGFOD3, DDX54, EIF3D, NECAP2, TMEM101, MYO1C, FBF1, KATNB1, PNPLA6, RUVBL2, RPUSD4, RGS19, MAPK12, ALG12, ZGPAT, RNF220, EIPR1, NADK,
NEURL4, ARHGEF18, YARS2, ALYREF, RPUSD1, PLEKHJ1, TBL3, AMDHD2, DGCR2, E2F4, BTBD2, UBC, GID8, ALKBH4, RABL6, MRGBP, DEXI, ESRRA, ERGIC3, KAT5, FES, PPP1R37, CROCC, DGKZ, IL17RC,
NELFE, CCHCR1, PNKP, RP11-162P23.2, USP5, IDH3B, ME3, PHB1, ZSCAN2, ZBTB22, AC093724.2, ROM1, DCAF11, HES4, AKT1, PPP6R2, ZNF263, ZBTB48, MPST, HDHD5, DUS1L, DEF8, ZNF77, RNF40, ESS2,
PTGES2, EFTUD2, TMEM161A, CD2BP2, TXLNA, DDX49, SKIC2, DALRD3, ST3GAL3, TCEA2, PRKAR1B, ETNK2, ADCK5, THAP4, TSNARE1, TOP3B, DHX34, TUFM, CCDC102A, SGSM2, CCT3, ATG4B, THOP1, GNL1, PTDSS2,
TBC1D14, KDM5C, PEX16, MCRIP1, DEAF1, P4HTM, SSBP4, THOC6, HPS6, ACADS, MTFP1, EVA1A, CPSF1, EXOC7, WDR24, STARD10, CPLANE2, AGAP3, ATXN7L3, ABHD17A, DGCR6L, ZFP64, CYC1, STK16, HMG20B
